# eumycotic mycetoma

Organism: Xenopus tropicalis
Source: Alliance of Genome Resources disease annotations
Evidence codes: IEA electronic annotation

A dermatomycosis that effects skin and subcutaneous tissue located in foot, located in trunk, located in buttocks, located in eyelids, located in lacrimal glands, located in paranasal sinuses, located in mandible, located in scalp, located in neck, located in perineum, or located in testes and has symptom sinus discharge and results in formation of nodules.

Associated genes (7):
- comt (catechol-O-methyltransferase): implicated via orthology, IEA based on COMT (Hsa)
- comt.2 (catechol-O-methyltransferase gene 2): implicated via orthology, IEA based on COMT (Hsa)
- cxcl2 (C-X-C motif chemokine ligand 2): implicated via orthology, IEA based on CXCL8 (Hsa)
- cxcl8a (C-X-C motif chemokine ligand 8a gene 1): implicated via orthology, IEA based on CXCL8 (Hsa)
- cxcl8a.2 (C-X-C motif chemokine ligand 8a gene 2): implicated via orthology, IEA based on CXCL8 (Hsa)
- cxcl8b.2 (C-X-C motif chemokine ligand 8b gene 2): implicated via orthology, IEA based on CXCL8 (Hsa)
- LOC100135405 (uncharacterized LOC100135405): implicated via orthology, IEA based on COMT (Hsa)

Identifier: DOID:13078
Synonyms: actinomycetoma; actinomycetomas; eumycetoma; Eumycetomas; Madura Foot; maduromycosis
Parent terms: is a subcutaneous mycosis; is a dermatomycosis; is a nocardiosis; is a Bacterial Skin Diseases
